Organism: Danio rerio
Source: FishEnrichr library GO Biological Process GeneRIF Predicted zscore
Set type: genes predicted for the term from their co-expression with genes already linked to it

Genes (63):
uhrf1 ttk pak4 anln rac1a cd164 csf3a cdk1 aqp1a.1 ncapd2 il4r.1 slc25a25a mapk14a ifi30a ezh2 manf tal1 mafba pitpnaa unga sass6 lnx2b igfbp1a esco2 slc7a7
ncaph ak2 gspt1l havcr1 csrnp1a rab5c rab8a cdc25b slc43a1a jak2a ccne1 p2rx4a lbr cdt1 mthfd1b eif4ebp3l slc16a3b haus3 tspan36 gfi1b metap2b ctnna1 gata1a selenoh klf17
epcam hbaa1 slc31a1 rap1b slc11a2 ctsba etsrp snx5 fam53b cnot8 dtl pcna cdk2

Gene list: NADP metabolic process (GO:0006739)
